Stat5a (signal transducer and activator of transcription 5A) (part 4 of 7)
Mus musculus, UniBind robust binding sites

Method: ChIP-seq peaks with a well-placed motif match, within 1000 bases of a transcription start site; from most of the collection's experiments

Genes with a site, most supported first, continued:
ENSMUSG00000104576 Alkbh2 Ung Git2 Dynll1 ENSMUSG00000086368 Bicdl1 Suds3 Pptc7 Arpc3 Camkk2 Gm43684 Anapc5 Ddx55 Atp6v0a2 Ubc Slc15a4 Gm43474 Sfswap ENSMUSG00000104873 Tyw1 Nsun5 Hip1 Tmem120a Lrwd1
Alkbh4 Mepce Ap4m1 Gna12 Zfp316 Lmtk2 Bhlha15 Gm15411 Gm42642 Rpa3 Umad1 Gm45062 ENSMUSG00000098567 Hyal6 Pot1a Garin1b Tspan33 ENSMUSG00000086542 Trbv10 Gm44253 Zfp746 Gimap4 Osbpl3 Cycs 5430402O13Rik
C530044C16Rik ENSMUSG00000098538 Vmn1r4 Tigd2 Igkc Chmp3 ENSMUSG00000107406 Immt Gm44771 ENSMUSG00000108371 Capg Loxl3 Dok1 Bola3 Tprkb Gm7542 Tgfa Nfu1 Hdac11 Slc25a26 Suclg2 Eogt ENSMUSG00000107558 Ogg1 Gm15492
Camk1 Tada3 Creld1 Tsen2 Tmem40 Zfp422 Zfp637 Slc25a18 Gm44148 Necap1 ENSMUSG00000101191 Magohb Lrp6 C2cd5 Gm44086 ENSMUSG00000107985 Tsen34 Mboat7 Leng8 D030047H15Rik Epn1 ENSMUSG00000110105 Clcn4 Mir5620 Rps5
Kptn Mypop Apoc2 Pvr ENSMUSG00000090075 Plaur Irgq Rps19 Dedd2 Erf Numbl ENSMUSG00000084974 Gm44744 Sipa1l3 Lin37 Zbtb32 Fxyd5 Gramd1a Josd2 Gys1 Grwd1 ENSMUSG00000110020 Sergef Tsg101 Spty2d1
Gm32031 Tmem86a Selenos Gm45081 Lysmd4 1700112J16Rik AU020206 Gm44851 ENSMUSG00000085080 Tlnrd1 Zfand6 Gm44861 Rab30 Gab2 Kctd14 ENSMUSG00000055446 Emsy Or2at1 Dnajb13 ENSMUSG00000110239 Xntrpc Xndc1 Tmem41b Ipo7 Ampd3
ENSMUSG00000110207 Rps13 Gm44777 Vps35l ENSMUSG00000108979 Thumpd1 Rexo5 Eri2 Slc68a2 Cdr2 Igsf6 Dctn5 Palb2 ENSMUSG00000055323 Ypel3 Orai3 Vkorc1 Trim72 Lrrc27 Stk32c Gm45328 Ap2a2 Shank2 Stxbp2 Map2k7
Gm49320 Rab20 Arhgef7 Lsm1 Bag4 Mfhas1 5430403N17Rik ENSMUSG00000085445 Frg1 ENSMUSG00000045746 ENSMUSG00000109579 Tssk6 Ndufa13 Rfxank Arrdc2 Klf2 Prmt9 Tmem184c Tecr Dhps Tent4b Cnot1 Pdp2 Tradd Fbxl8
Thap11 Slc7a6os Prmt7 Nob1 Gm38318 Mir3108 Gm15655 Cdyl2 Gan Atp2c2 Fanca Disc1 Irf2bp2 Gm48674 Tmem123 Chordc1 Ppan Cdkn2d Prkcsh Odad3 Ecsit Septin7 Gm31408 Tirap ENSMUSG00000111462
ENSMUSG00000111088 Cenatac Atp5mg Arhgap20os Bbs4 ENSMUSG00000111147 Dpp8 Rnf111 Tpbg Cyb5r4 ENSMUSG00000102097 Cep70 Gm38327 Gm36957 Acy1 Pcbp4 Gm28959 Prkar2a Nckipsd Tmem89 Smarcc1 Rp31-ps19 Wdr48 Gm2449 Ulk4
ENSMUSG00000110863 Sacm1l Lztfl1 Prickle3 Gpkow Slc35a2 Wdr13 Ndufa1 Rnf113a1 Firre Rbmx Ids Amer1 Pbdc1 Gm4916 Gm38390 Apex2 Spin2c Mbtps2 G530011O06Rik ENSMUSG00000103067 Sgk3 Terf1 Gm28095 Smap1
Zfp451 ENSMUSG00000100280 Unc50 Coa5 ENSMUSG00000102650 Lipt1 Gm26352 Cavin2 Nabp1 Asnsd1 Gm28551 Asdurf Maip1 Tyw5 Wdr12 Gm28497 Atic Gpbar1 Ap1s3 Itm2c ENSMUSG00000087538 Pde6d Gm28721 Ing5 Ccdc93
Ccnt2 2900009J06Rik Yod1 Il24 Tmem183a Csrp1 Gm22727 ENSMUSG00000085361 Gm37470 ENSMUSG00000084557 Tor1aip1 Axdnd1 Snord47 Gm25789 Gorab Mpzl1 ENSMUSG00000103400 Uhmk1 4930500M09Rik Klhdc9 Nectin4 Tstd1 Vangl2 Casq1 Pigm
Tagln2 Adss2 Drc8 Itpkb ENSMUSG00000055676 Srp9 C130074G19Rik Iars2 Gm37785 Pacc1 Ints7 Dtl Utp25 Gm38118 Gm37691 Hivep2 Cited2 Gm48563 Pex7 ENSMUSG00000097705 L3mbtl3 Ostm1 Gm35028 Gja1 Eif4ebp2
Sar1a ENSMUSG00000112581 Hk1 Hk1os Nrbf2 Specc1l Gstt1 Prmt2 Tspear Gatd3a Kiss1r R3hdm4 ENSMUSG00000095615 Arhgap45 Sgta ENSMUSG00000089451 Pwp1 Gas2l3 Gm33377 Gm33543 Galnt4 Gm48768 Cnot2 Gm31593 Gm35696
Gm45604 ENSMUSG00000098057 Arhgap9 Gli1 Lrp1 Prim1 Naca Rbms2 Suox Tespa1 Selenom Xbp1 Dbnl Polm Gm11998 1700042O10Rik Fbxo48 Gm12050 Fancl Ppp4r3b ENSMUSG00000086725 Cfap36 Npm1 Trim41 Zfp879
Zfp354b Trappc2b Zcchc10 Il4 Gm12223 Cnot8 Or2t44 Trim11 2310058D17Rik Mprip Pigl Arhgap44 Pik3r5 Aloxe3 Ctdnep1 Elp5 ENSMUSG00000105100 Bacc1 Arrb2 Dhx33 Ankfy1 Prpf8 Nxn Trp53i13 ENSMUSG00000055072
Wfdc17 Dusp14 Ggnbp2 ENSMUSG00000098943 ENSMUSG00000105025 ENSMUSG00000098925 ENSMUSG00000105115 Tmem100 Mmd Acsf2 Lrrc59 ENSMUSG00000085992 Gm11521 Kpnb1 Socs7 Psmb3 Pip4k2b Mir8102 Snora21 Rpl23 Cdk12 Ikzf3 Retreg3 Tubg1 Becn1
Arl4d Gpatch8 Ccdc43 Plcd3 Acbd4 Hexim1 Cd79b ENSMUSG00000081360 Arsg Slc16a6 Slc39a11 Jpt1 Unk Unc13d Foxj1 Snord1a Snord1b St6galnac2 ENSMUSG00000078586 Nploc4 Mcrip1 Hmga1b Csnk1d Gm11792 ENSMUSG00000096940
Nol10 ENSMUSG00000114024 Gm25821 Iah1 Kidins220 ENSMUSG00000113774 Cbll1 Gm33308 Scin Snx6 Ralgapa1 ENSMUSG00000046747 ENSMUSG00000092949 Mipol1 Prps1l3 Prpf39 Sav1 Gm48847 9430078K24Rik Cox16 Zfyve1 Nek9 Jdp2 Ttll5 Gpatch2l
Gstz1 Ston2 ENSMUSG00000101862 Ccdc85c Tecpr2 Cinp Gpr132 Nudt14 Dnah11 Idi1 Gm48574 Gm28155 Stard3nl Gm42683 Epdr1 Zkscan8 H4c9 H1f4 H2ac5-ps ENSMUSG00000106595 Carmil1 BC005537 Cage1 Dek Susd3
Thoc3 Slc28a3 Gm47942 Ctla2b Gm49392 Ptdss1 Mterf3 Ndufs6 Rhobtb3 Arsk Skic3 Zcchc9 Aggf1 Hmgcr Gfm2 Nsa2 Gtf2h2 Ocln Cenph Gm54655 Adamts6 Gm15324 Gpx8 Emb ENSMUSG00000090827
Gm8206 Gm3696 Fam107a Gm20241 Ptprg Gm48312 Mrps16 Ndst2 ENSMUSG00000084940 ENSMUSG00000098542 4933413J09Rik Gm35281 Rft1 ENSMUSG00000115007 Ghitm Gnpnat1 Supt16 ENSMUSG00000097533 Tox4 Rab2b Gzmb Pspc1 Zmym2 Eef1akmt1 1700039M10Rik
Ebpl Spryd7 Fam124a Neil2 Kif13b Gm48449 Dpysl2 Gm5464 Rps2-ps5 ENSMUSG00000114316 Gm4278 Cog3 Mycbp2 Spry2 ENSMUSG00000100585 Ptger4 Cplane1 Nipbl Capsl Brix1 Rad1 Zfr Dap Gm24771 Baalc
Cthrc1 Pkhd1l1 Eif3h ENSMUSG00000115761 Taf2 Fbxo32 Gm15943 Zfp572 Efr3a Trappc9 Ago2 Ly6e ENSMUSG00000101132 Hsf1 Bop1 Slc52a2 Tonsl Kifc2 Slc33a2 Lrrc24 Arhgap39 Myh9 Cyth4 Kdelr3 Fam227a
Serhl Mcat Ppara Tbc1d22a Ano6 Gm34152 Wnt1 Tuba1a Gm49450 Gm21917 Pou6f1 Gm49492 Gm49499 Gm49434 Myg1 Zfp385a Zfp263 ENSMUSG00000084304 Mgrn1 Tekt5 ENSMUSG00000087384 Nde1 Spidr Smpd4 AA914427
Fam131a Pak2 Hspbap1 Gm49653 ENSMUSG00000095851 Tmem39a Gm22543 Atp6v1a Naa50 ENSMUSG00000062284 Pcnp Cxadr Pigp Ttc3 Hmgn1 Pcp4 Rsph3b Gm49719 ENSMUSG00000094965 T2 6530411M01Rik Acat2 Afdn Chd1 Lix1
Paqr4 Prss22 Pgp Mcrip2 Rab40c Axin1 Luc7l Ggnbp1 Hmga1 Gm49774 Bnip5 Ccdc167 ENSMUSG00000117434 Sik1 Wiz Zfp799 Zfp952 BC051226 Neu1 Hspa1b Ly6g6c Mir6973a Cchcr1 Tcf19 Dhx16
Adgrf5 Mrps18a Tnfaip8l1 Kdm4b Ptprs Gm49937 Tgif1 Gm24475 Gm19689 1110020A21Rik ENSMUSG00000071036 Epas1 Pigf Cript Zfp438 Gm50069 Cables1 Rmc1 Hspa9 Zmat2 Pcdhgc3 Arl14epl 1700065O20Rik Smim3 Csnk1a1
Grpel2 1500015A07Rik Wdr7 St8sia3os Gm50228 Rnmt Mims1 Cfap53 Ptgr3 Tesmin Gm2141 Gm16312 Cdk2ap2 Pitpnm1 Aip Rce1 Mus81 ENSMUSG00000117966 Ehbp1l1 Scyl1 Ahnak Incenp ENSMUSG00000118100 Tmem216 Osbp
Gm50308 Pip5k1b ENSMUSG00000117979 Gm35554 Brd10 Sgms1os1 ENSMUSG00000117664 Kif20b Frat1 Ubtd1 Marveld1 Zfyve27 Fbxl15 As3mt Gsto1 Add3 ENSMUSG00000097636 Gm50394 Casp7 Gm32441 Vwa2 Dennd10 Sfxn4 Optn Echdc3
Taf3 Pfkfb3 Ankrd16 Pter Dpp7 Rabl6 Tmem250 Ttf1 Set Zdhhc12 Naif1 Dpm2 Rab14 Pkp4 Atf2 Nup35 Itgav Selenoh ENSMUSG00000099206 Timm10 Slc43a1 Ptpmt1 Phf21a Ext2 2810002D19Rik
Fjx1 Qser1 Muc15 4930412B13Rik Thbs1 Gm13986 Rad51 Gm25857 Sqor Gm14010 Gm14011 Sirpa Stk35 Snrpb Tmx4 Btbd3 Rrbp1 ENSMUSG00000001768 Fkbp1a ENSMUSG00000087433 Id1 Cnbd2 Scand1 2010009K17Rik Top1
Snx21 ENSMUSG00000085274 Trp53rkb Rbm38 Osbpl2 Col9a3 Slc17a9 Ppdpf Pex2 Gm43834 Mtfr1 Gyg1 Rpl22l1 ENSMUSG00000103827 Anxa5 1810062G17Rik 6430590A07Rik ENSMUSG00000105258 ENSMUSG00000102510 Siah2 4930593A02Rik Gpr171 Ssr3 Mir8120 Rsrc1
Fhdc1 Tmem79 Arhgef2 Zbtb7b Pmvk Ube2q1 4632404H12Rik Notch2 Gm42821 Ptgfrn Gm42682 Csde1 Dclre1b Ap4b1 Gm43064 Tafa3 Rap1a Rbm15 Gstm5 4933431E20Rik Gm43099 Psrc1 Gm12522 Wdr47 Fndc7
F3 Gm43823 Myoz2 Snora24 Gm42974 ENSMUSG00000105116 Gm42525 Gm43355 Ap1ar Gm43653 Cxxc4 Tacr3 Cenpe Ppp3ca Odf2l Ifi44 Acadm Srsf11 Rab2a Clvs1 Tmem67 Epha7 Rngtt Gm11934 Smim8
Vcp Clta Mir5106 Gm16731 ENSMUSG00000085482 Gm5860 Gm11264 Dennd4c Cdkn2b Caap1 Plaa Ift74 Nfia Ror1 Gm24468 Cyb5rl Mrpl37 Orc1 Cc2d1b Gm12743 ENSMUSG00000028698 Tesk2 Urod Dynlt4 Btbd19
Kif2c ENSMUSG00000094405 Mfsd2a ENSMUSG00000086443 Ppie Ago3 Psmb2 Mecr Trnau1ap Slc9a1 Mir5122 Pigv Hmgn2 Ubxn11 Rsrp1 Il22ra1 ENSMUSG00000066178 ENSMUSG00000085833 Rap1gap Eif4g3 ENSMUSG00000086159 Sdhb Epha2 Kazn Clcn6
Agtrap Ube4b Rere Lrrc47 Cdk11b Gm16023 Acap3 Pusl1 Isg15 Sema3c ENSMUSG00000089475 Gm43386 Emilin1 Atraid Ppp1cb Yes1 Fgfr3 Gm22847 Zbtb49 Lyar Cpeb2 Gm43184 Gm43183 Qdpr Med28
ENSMUSG00000105459 Adgra3 Gm42460 Zcchc4 ENSMUSG00000106808 Gm43266 Tlr1 Limch1 Slc30a9 Tec Gm43368 Gm9958 Mthfd2l Coq2 Gpat3 ENSMUSG00000105826 Gfi1 Pigg Gm43081 Fbrsl1 Gm43246 Ssh1 Pxn ENSMUSG00000086047 Oas1a
Ptpn11 Atxn2 P2rx4 Phkg1 Gm42588 ENSMUSG00000106237 Ppp1r35 Iqce Rac1 Eif2ak1 Gtf3a Pan3 ENSMUSG00000106899 Asns Tmem106b ENSMUSG00000098767 ENSMUSG00000098874 Iqub Cep41 Chchd3 Ubn2 Trbv12-1 Casp2 Tcaf1 Zfp786
Zfp956 ENSMUSG00000044867 Fam221a Mir148a Il12rb2 Tacstd2 Kdm3a Usp39 Pcgf1 Gm44127 Nat8f1 Rab43 Cnbp ENSMUSG00000107798 Hmces Gm26636 Iqsec1 4930511E03Rik Gm44065 Crbn Irak2 Sec13 Mkrn2 Marchf8 Gm44957
Fbxl14 Mical3 Lpar5 4930417O13Rik Gm44251 Klre1 Gm44958 Strap Dera Bhlhe41 Sspn Rps9 Isoc2a Zfp865 Ube2m Dact3 9330104G04Rik Calm3 Trappc6a Bloc1s3 Bcl3 Ceacam1 Ltbp4 Hipk4 Rps16
Zfp420 Arhgap33 Psenen U2af1l4 Gm49396 Sbsn Scgb2b27 Ankrd27 Rgs9bp Zfp141 Zfp975 Nkg7 1700028J19Rik 2410002F23Rik Gm28496 Kash5 Ppfia3 Mtag2 Gm45619 Tmem143 Syngr4 ENSMUSG00000109673 Nomo1 Saal1 Herc2
Gm34121 Gm38393 Snrpn Snurf Akap13 Fanci Pex11a Wdr93 Blm Pde8a Hdgfl3 Gm45223 Gm45220 Tmem126b Pak1 Acer3 Thap12 ENSMUSG00000086477 Gm45185 Serpinh1 Ucp2 Atg16l2 Lamtor1 Tomt Art5
Rpl27a Tmem9b 4930431P19Rik Dennd5a Ctr9 Copb1 Gm45155 Coq7 Gga2 Kdm8 Mapk3 Gm57854 Ino80e Hirip3 Tmem219 Zfp629 Prss36 ENSMUSG00000087530 Sec23ip Gm44672 ENSMUSG00000097595 Pwwp2b Zfp511 Tubgcp2 Paox
Or13a19 Mir210 Rplp2 Pnpla2 ENSMUSG00000109592 Arhgef18 Gm7461 Gm6410 Gm45074 Gm45560 Cdc16 Agpat5 Defb13 Nek3 Kat6a ENSMUSG00000109237 Letm2 ENSMUSG00000043794 Thap1 Dusp26 Rbpms Wwc2 Vegfc Mfap3l ENSMUSG00000109930
Zfp930 Yjefn3 Mau2 Cherp Nwd1 Tbc1d9 Prkaca Misp3 Zswim4 Gm45608 Man2b1 Gm6658 Gm45289 Mt2 ENSMUSG00000110710 Csnk2a2 Gm31518 Gins3 Phaf1 Zfp90 Utp4 Chtf8 Derpc Zfp821 Adat1
Maf Dynlrb2 Snai3 ENSMUSG00000088632 Taf5l Fsaf1 Ntpcr Coa6 Pard3 Itgb1 Casp1 Jrkl Taf1d Zfp266 Kri1 Dnm2 Tmed1 Rab3d Rgl3 ENSMUSG00000111856 Gm48652 Tmem218 Slc37a2 Gm48081 Hinfp
Vps11 Arcn1 Tagln Zbtb16 Ppp2r1b Gm32742 Imp3 Mpi Scamp2 Rplp1 Hacd3 Plekho2 Tpm1 ENSMUSG00000098412 Pigb Pigbos1 Leo1 Eef1a1 Gm2109 Gm26146 Dop1a ENSMUSG00000097777 ENSMUSG00000056418 Rnf7 Trf
Nphp3 Gm33054 Twf2 Dag1 Slc25a20 Pfkfb4 Gm38004 Glb1 Tmppe Xylb ENSMUSG00000111639 Slc25a38 Rpsa Gm15566 Eif1b D830035M03Rik Ctnnb1 Hhatl ENSMUSG00000093598 1110059G10Rik Kif15 Wdr45 Gm45208 Gm14493 Slc25a5
Steep1 Utp14a Mecp2 Ikbkg Nono Gm14860 5530601H04Rik Magt1 Morf4l2 Gm53027 Ribc1 Smc1a Acot9 Sh3kbp1 Zrsr2 Piga Gm15261 Rgs20 Gm38342 Tmem14a Fam168b Sema4c ENSMUSG00000102471 Tex30 Gm28906
9330175M20Rik Gm37863 Pgap1 ENSMUSG00000102642 Mob4 Mars2 Bzw1 Plekhm3 Tns1 Mir1928 Agfg1 ENSMUSG00000093782 Nucleolin ENSMUSG00000073627 Efhd1os Inpp5d Usp40 Ugt1a6a ENSMUSG00000088371 Ramp1 Per2 Dtymk Gm37779 ENSMUSG00000100247 Gm26080
Gm37219 Insig2 Gm37174 Rab3gap1 Rassf5 Slc41a1 Platr1 Klhl12 Gm37935 Ube2t Rnpep ENSMUSG00000097113 Tpr Odr4 Niban1 Tsen15 Arpc5 ENSMUSG00000079138 Stx6 Gm38038 ENSMUSG00000049881 Rasal2 Cryzl2 Tnfsf18 Atp1b1
Mgst3 B4galt3 Slamf8 Or10aa1 Akt3 Gm37858 ENSMUSG00000103178 Lbr Fbxo28 Trp53bp2 ENSMUSG00000073482 Rab3gap2 Gm37095 Slc30a1 Mir205hg Akap12 Fbxo5 Nup43 Tab2 Gm48727 4930598N05Rik Reps1 Pde7b ENSMUSG00000087400 Tube1
Fam229b Slc60a2b ENSMUSG00000097890 Foxo3 ENSMUSG00000111368 Prep Ascc3 Mcm9 Prf1 Pald1 Slc25a16 Sirt1 Gm49454 Tfam Ube2d1 ENSMUSG00000055872 Smarcb1 Chchd10 Dip2a LOC139637955 Pcnt Spatc1l 4930483K19Rik Cstb Lmnb2
Cactin Smim44 Gm47073 Rtcb Nup37 Parpbp Tmpo Gm16155 2310039L15Rik Dusp6 ENSMUSG00000093762 Gm36283 Osbpl8 ENSMUSG00000112706 Cand1 Gm4478 Eef1akmt3 Il23a Cs Ankrd52 Erbb3 Rab5b Sf3a1 Ccdc157 Mtmr3
Ascc2 Mrps24 Pgam2 Ykt6 ENSMUSG00000073145 ENSMUSG00000077621 Pus10 Pex13 Pnpt1 Psme4 Asb3 Erlec1 Dock2 Havcr2 Gm25296 Mrnip Cby3 Zfp354c Shroom1 Gm74490 ENSMUSG00000082380 Gm12247 Trim17 H2ac25 H2bc26
ENSMUSG00000106175 Mrpl55 2610507I01Rik Snap47 Jmjd4 Cops3 Flii Mir5100 Natd1 Map2k3 Aldh3a2 Gm10428 Myh10 Aurkb ENSMUSG00000072809 Cntrob Trappc1 Fxr2 Clec10a C1qbp Gm48818 Ovca2 Dph1 ENSMUSG00000085088 ENSMUSG00000024205
Ankrd13b Lyrm9 Lgals9 AU040972 Slfn5 Synrg Ypel2 ENSMUSG00000088184 Mtmr4 Vezf1 Trim25 Phospho1 Cisd3 ENSMUSG00000065820 Arhgap27 Mapt Tcam1 Gm11656 Kcnj2 Slc25a19 Wbp2 Snhg20 ENSMUSG00000088529 Mir6516 Gm16045
Gm34418 Tmc8 Afmid Tk1 Gm11737 Oxld1 Ccdc137 Cenpx Lrrc45 Mir7236 Ncoa1 Sdc1 ENSMUSG00000113275 Gm49326 Gm19196 Tmem18 Dus4l Cog5 ENSMUSG00000112171 Gm47552 Mettl28 Srp54a Frmd6 3110056K07Rik ENSMUSG00000114028
Gm47556 Daam1 Trmt5 D830013O20Rik ENSMUSG00000087700 ENSMUSG00000112096 Hspa2 4930426I24Rik Tmem229b Pigh Rad51b Zfyve26 Susd6 Gm47941 Mlh3 Pomt2 Gm48873 Gtf2a1 Ttc8 Gm26839 Gm47196 Gm19951 Efcab11 Tdp1 Gm10433
Calm1 Gm10432 Rps6ka5 Itpk1 Cyp46a1 Eml1 ENSMUSG00000082203 Gm48405 Traf3 Gm47507 Pfkp Gm48017 Cdk13 H2ac13 H2bc13 ENSMUSG00000105014 H3c10 H4c12 H2bc12 H2ac12 ENSMUSG00000104750 H1f6 H3c3 Mir6368 ENSMUSG00000084175
Serpinb9 Gm47732 Riok1 Gm47509 Gm10790 Dtnbp1 Tpmt Kdm1b Zfp169 ENSMUSG00000053181 Fbxw17 Grk6 Ddx41 ENSMUSG00000114633 Ddx46 Pcbd2 Fbxl21 Smad5 ENSMUSG00000098614 ENSMUSG00000098732 ENSMUSG00000076246 Zfp935 Gm47602 ENSMUSG00000114372 Tmem161b
A230107N01Rik Ccnh ENSMUSG00000106360 Ssbp2 Mtx3 Lhfpl2 Ankra2 Utp15 Btf3 Gm9828 Gm41043 Gm47851 Gpbp1 Ankrd55 Gm48876 Mtrex Dhx29 Gm10734 Zbtb35 Gm3173 ENSMUSG00000097199 Gm55589 Gm3636 Psmd6 Nr1d2
Gm21738 Samd8 Gm37590 Arf4 ENSMUSG00000090861 Selenok Chdh Sh3bp5 Hacl1 Btd Gm49387 Fam170b Gmfb Mapk1ip1l ENSMUSG00000114977 Dlgap5 Trdv4 Psmb5 ENSMUSG00000040840 Ppp1r3e Gm15932 Emc9 Cma2 Gjb2 Arl11
Gm19222 Gulo Mir6539 Dock5 Dok2 Vwa8 Bora Mzt1 Obi1 Farp1 Drosha 6030458C11Rik Cmbl Rida Pop1 Ubr5 Gm49312 Klf10 2310043O21Rik Ebag9 Ntaq1 Washc5 Nsmce2 ENSMUSG00000097493 Lratd2
ENSMUSG00000116498 Asap1 1700012I11Rik Gm17189 ENSMUSG00000099034 Gpaa1 Gm49540 Triobp Tomm22 Syngr1 Gm49476 Pmm1 Cenpm Arhgap8 Gm20556 Alg10 Mir7648 ENSMUSG00000116190 Slc38a1 Tmem106c Cacnb3 Troap Gm34284 Nckap5l Gm25897
Atg101 Pfdn5 Sp1 Mir688 Naa60 Gm20695 Cdip1 ENSMUSG00000087168 Clec16a Bfar Pphln1-ps1 Abcc1 Ccdc116 Ydjc Snap29 Pi4ka Thap7 Gm49785 Ess2 Dgcr6 Gm49776 Gm16618 Eif4g1 Senp2 Rfc4
ENSMUSG00000116733 BC106179 Opa1 Snx4 Heg1 Umps Mylk Pdia5 Spice1 1700022E09Rik Arl6 4930547E14Rik Epha3 Cggbp1 Rbm11 Gm45029 Mis18a Tmem50b Donson Gm10785 Itsn1 Gm49723 Prdm15 Scaf8 Snx9
Tulp4 Dynlt1c Sytl3 ENSMUSG00000094889 Rnaset2a Gm49673 Ccr6 4930452A19Rik Agpat4 Acat3 Ppp2r1a Gm49761 Gm7072 Elob Prss27 Snord60 Noxo1 Gfer Mrps34 Eme2 Mapk8ip3 Wdr90 Decr2 Bak1 Gm49801
ENSMUSG00000117050 ENSMUSG00000117575 Tbc1d22b Tmem217 Tmem217b Gm28052 Glo1 Umodl1 Wdr4 Gm50103 ENSMUSG00000013562 Zfp763 Daxx Tapbp Rgl2 H2-DMa H2-DMb2 Tap2 Gm20496 Gpsm3 Hspa1l Hspa1a Ltb ENSMUSG00000092219 Gnl1
Prr3 H2-T24 H2-M3 Pla2g7 Rcan2 Nfkbie Gm17080 Mea1 Klhdc3 Mrps10 Mdfi Sh3gl1 Safb2 Safb Ndufa11 Vmac Crb3 Tnfsf14 Pja2 Twsg1 Themis3 Wdr43 ENSMUSG00000117637 Lclat1 Cebpzos
C430042M11Rik Zfp36l2 Dync2li1 Gm49969 Msh2 Zfp397 Rprd1a ENSMUSG00000097363 Cdc25c ENSMUSG00000097755 Matr3 Ecscr Pura ENSMUSG00000092935 Csnk1g3 Gm50365 Gm19500 Gm50237 ENSMUSG00000118101 Rab27b Me2 Smad7 Ctif Katnal2 Pias2
Pstpip2 Ctdp1 Tshz1 Cd226 Gstp3 ENSMUSG00000097233 Actn3 Klc2 ENSMUSG00000117710 Eif1ad Banf1 Snx32 Sipa1 Fam89b Znrd2 Gm50387 Gm37376 Neat1 Dpf2 Gm42067 Tm7sf2 Prdx5 Trmt112 Nudt22 Trpt1
Polr2g Tmem132a Or5an9 Gm50348 Vps13a ENSMUSG00000046388 Aldh1a7 Rfx3 Ermp1 Gm50373 Cstf2t Lipa Slc16a12 Fgfbp3 Kif11 Sorbs1 Pgam1 Got1 Lzts2 Sufu Trim8 Borcs7 Sfr1 Dusp5 Gpam
Ccdc186 Gfra1 Pdzd8 Rab11fip2 ENSMUSG00000043623 Fam204a Prdx3 Meig1 Mcm10 ENSMUSG00000080801 Itga8 Rsu1 Gm13270 Skida1 Msrb2 4921504E06Rik Otud1 Yme1l1 Mastl Mrpl41 Gm53031 Sapcd2 Snapc4 Gm13563 Pmpca
Entr1 Cfap77 Setx Gle1 Crat Gm13427 LOC139307843 ENSMUSG00000090157 Stxbp1 Mapkap1 Gm43128 Rc3h2 Acvr2a Marchf7 Bbs5 Tlk1 Slc25a12 Ola1 Ccdc141 P2rx3 Cry2 Trp53i11 Alkbh3 Api5 Gm10801
Rag1 Apip Pdhx Depdc7 ENSMUSG00000082512 Zfp770 Ndufaf1 Zfp106 Cdan1 Spg11 Mrps5 Nphp1 Atrn ENSMUSG00000085566 Spef1 Cdc25b ENSMUSG00000082044 Rnf24 Crls1 Mkks Slx4ip Gm56450 Dtd1 Ralgapa2 Kiz
Nxt1 Srxn1 H13 Mapre1 Efcab8 Trpc4ap Sla2 Platr27 Tti1 Rprd1b Gm23925 Ppp1r16b Ttpal Pkig Stk4 Dbndd2 Pigt Ube2c ENSMUSG00000086453 Gm14437 Arfgef2 Cse1l Zfas1 ENSMUSG00000098430 Ube2v1
Ptpn1 ENSMUSG00000092849 Gm52960 Gm14250 Zfp217 Cyp24a1 Nelfcd Atp5f1e Adrm1 Rbbp8nl Fndc11 Gm25863 ENSMUSG00000082766 ENSMUSG00000085702 Skil Dcun1d1 ENSMUSG00000085655 Bbs7 Bltp1 Cetn4 Bbs12 Gm43439 Intu Noct P2ry13
ENSMUSG00000103502 Dhx36 ENSMUSG00000048916 ENSMUSG00000103620 ENSMUSG00000103718 Rapgef2 Gask1b ENSMUSG00000102191 ENSMUSG00000102595 Tmem131l Fbxw7 Lrba Kirrel1 Fcrl1 Etv3 Pmf1 Ssr2 ENSMUSG00000093390 Adam15 Nup210l Rps27 Gatad2b S100a16 S100a11 C2cd4d
Cdc42se1 Mllt11 Golph3l Gm42671 ENSMUSG00000106383 Adamtsl4 Sf3b4 ENSMUSG00000097204 ENSMUSG00000094812 Fmo5 Prkab2 Gdap2 Wdr3 Hipk1 Ptpn22 Phtf1 Phtf1os Psma5 ENSMUSG00000085102 Ntng1 Vcam1 Ptbp2 Cnn3 Gm43568 ENSMUSG00000106150
Hadh Trmt10a Mttp Metap1 Gm42704 ENSMUSG00000074196 Clca2 Dnai3 Rpf1 Ptgfr Lrriq3 Fpgt Plekhf2 Rbm12b2 Ggh Casp8ap2 Rragd Ube2j1 4933421O10Rik ENSMUSG00000088338 Ubap2 Ccl27a Tesk1 ENSMUSG00000092675 Trmt10b
Exosc3 Hemgn Tbc1d2 Nr4a3 Ptgr1 ENSMUSG00000073843 Mup6 Slc31a1 Fkbp15 Wdr31 Atp6v1g1 Gm13273 Gm12610 Gm12708 Hook1 9530080O11Rik Cyp2j6 Gm12705 Alg6 Ube2u Ak4 Sgip1 Dynlt5 Dnai4 Usp24
Lrp8 Prpf38a Cdkn2c Bend5 Slc5a9 Atpaf1 Hectd3 ENSMUSG00000096280 Dph2 Zfp691 Fhl3 Meaf6 Gm12932 Mrps15 Eva1b Map7d1 Ncdn Dlgap3 Adgrb2 Hcrtr1 Ythdf2 Tmem50a Gm13006 Cnr2 Zbtb40
1700037C06Rik Gm13001 Cdc42 Ece1 Camk2n1 Gm13030 Necap2 ENSMUSG00000085395 ENSMUSG00000081838 Gm52990 Errfi1 1700045H11Rik Phf13 Prkcz Ccnl2 Fam133b Gm43017 Fam237b Fam185a Ccdc146 Pmpcb Gm43566 ENSMUSG00000105987 Chpf2 2900005J15Rik
Gm43610 Abhd1 Ift172 Gm43660 Poln Haus3 Ablim2 Wfs1 Gm42524 Rab28 Gm43020 ENSMUSG00000105519 Dhx15 9230114K14Rik Smim20 Gm43721 Pds5a Txk Cwh43 Gm42575 Gm42802 Srp72 ENSMUSG00000106282 ENSMUSG00000106863 Sowahb
Antxr2 Gm42759 ENSMUSG00000098396 ENSMUSG00000087611 Gm43333 Lrrc8c Lrrc8d Cdc7 Dipk1a Ccdc18 Zfp1007 Gtpbp6 Gm42596 Crybb3 Ficd Selplg Acacb Ankrd13a Cox6a1 ENSMUSG00000107288 Taok3 Rfc5 ENSMUSG00000086075 Gm15749 Gm26205
Hectd4 Gm42917 Psmd9 Ccdc62 Abcb9 Tmed2 Ran Kctd7 Gm42992 Gtf2ird2 Bud23 Pom121 Hspb1 Ssc4d Gm43012 Pcolce Zcwpw1 Gm42815 Dnaaf5 ENSMUSG00000086873 Mrm2 Nudt1 Actb ENSMUSG00000097287 ENSMUSG00000108207
Gm43332 Gm43150 4930500F04Rik Gm43598 Pds5b Rfc3 Casd1 Gm42852 Cped1 Gm42573 Nrf1 Copg2 ENSMUSG00000085321 Lrguk Akr1b10 Wdr91 Fmc1 Adck2 Ndufb2 Gm16272 ENSMUSG00000076477 Trbd1 Tmem139 Ezh2 Zfp467
Gimap7 Gm28053 ENSMUSG00000099068 Kbtbd2 ENSMUSG00000108080 Igkv1-108 0610030E20Rik Tmsb10 Mogs Dguok Gm44941 ENSMUSG00000108227 Gm43937 Chchd6 Txnrd3 Xpc Lsm3 Prickle2 Lrig1 Gm44116 Arl8b Gm26982 Tamm41 Gm44206 H1f8
Zfand4 ENSMUSG00000107434 Wnt5b Ninj2 Ltbr Ferry3 Ybx3 Gm17089 Borcs5 ENSMUSG00000108196 Dusp16 ENSMUSG00000105415 Ppfibp1 Gm15929 Zfp580 U2af2 Gm45133 Zscan18 Zbtb45 Lig1 Zswim9 Selenow Gm29442 Prkd2 Six5
Fosb Ercc2 Mark4 Gm23099 Apoc1 Ethe1 Zfp575 Arhgef1 Pou2f2 Cic Shkbp1 Sertad3 Sertad1 Pld3 2310022A10Rik Zfp27 Mir7668 Ffar2 Mir7050 Gm35611 Uri1 Zfp939 ENSMUSG00000046372 Zfp619 Pold1
Bcat2 ENSMUSG00000003271 Zdhhc13 Mkrn3 Fam169b ENSMUSG00000108345 ENSMUSG00000091890 ENSMUSG00000087896 Det1 ENSMUSG00000108791 Gm15880 Sec11a Rps17 Gm44704 ENSMUSG00000074024 Usp35 Kctd21 ENSMUSG00000097749 Numa1 Or2d4 Gm24888 ENSMUSG00000105232 Snord14a Mettl9 Sbk1
Zfp771 Dctpp1 Bcl7c Mir762 Gm21974 Ate1 Oat Eef1akmt2 Zranb1 Gm16201 ENSMUSG00000110355 Rassf7 Phrf1 Mrgpre ENSMUSG00000073778 Fadd Gm45231 ENSMUSG00000096957 Cul4a Pcid2 Rasa3 Upf3a Erich1 ENSMUSG00000074461 Ikbkb
Gm45555 Tcim Gm45411 Rnf170 Hook3 Gm45692 Zfp703 ENSMUSG00000083588 Gm38414 Tusc3 B430010I23Rik Cyp4v3 Gm45824 Spcs3 Sap30 Lpl Gmip Lpar2 Sugp1 Borcs8 Homer3 Crtc1 Map1s Ocel1 ENSMUSG00000110685
Zfp709 Zfp961 Eps15l1 Gm45779 Sin3b Slc10a7 Zfp827 Otud4 Smarca5 Scoc Rfx1 C330011M18Rik Dcaf15 Yju2b Junb Get3 Gm15890 Arl2bp Nae1 Ca7 Hsd11b2 Atxn1l St3gal2 Rfwd3 Tmem170
ENSMUSG00000110455 Hsd17b2 Mphosph6 ENSMUSG00000074065 Necab2 Klhl36 Mir7687 Gins2 ENSMUSG00000097773 Gm28324 Gm26815 Zfpm1 ENSMUSG00000065915 Arv1 Gnpat Msantd4 Mmp7 Eif3g Icam5 Gm47079 Tyk2 Swsap1 Zfp653 Gm16845 Gm49318
Gm48478 Aplp2 Nfrkb Fli1 ENSMUSG00000110774 Hyls1 Pate2 ENSMUSG00000077483 Msantd2 Siae Spa17 Tbrg1 4930546K05Rik Gm26306 Gm47205 Phldb1 Ift46 ENSMUSG00000111082 Tmprss13 Usp28 Plet1 Il18 Sdhd Timm8b Mir5710
Sin3a Edc3 Coro2b Map2k1 Spg21 Rab8b Anxa2 Gm10642 4930509E16Rik Gm34654 Fbxo9 ENSMUSG00000111774 Me1 A330041J22Rik Plscr4 ENSMUSG00000110827 Nmnat3 Gm24338 ENSMUSG00000101001 Mrpl3 Nudt16 ENSMUSG00000099373 Col6a6 Rhoa Tcta
Impdh2 Slc26a6 Gm42775 Nradd ENSMUSG00000080636 Tgfbr2 Gm33460 Exog 5830454E08Rik Gm34425 Gm39460 Sec22c Higd1a ENSMUSG00000111079 Limd1 Usp27x Gm14379 Ccdc120 Gripap1 Pqbp1 Timm17b ENSMUSG00000093217 Uba1 Cdk16 Cfp
Lamp2 Bcorl1 Fmr1 ENSMUSG00000098736 Eola1 Mtm1 Flna Mtcp1 Brcc3 Cmc4 Vbp1 Dmd Tasl Pola1 Eif2s3x Spin4 Arhgef9 Gjb1 Ogt Cstf2 Cenpi Rpl36a Glra4 Amot Iqsec2
Shroom2 Rps6ka3 Bclaf3 Fancb Mospd2 Rab9 ENSMUSG00000087340 Tmsb4x Lypla1 Gm37988 Gm38008 Prex2 Slco5a1 Ncoa2 Paqr8 6720483E21Rik Ogfrl1 Gm7784 ENSMUSG00000101223 Plekhb2 Cnnm4 Cnnm3 Zap70 Vwa3b Gm3617
Rnf149 ENSMUSG00000041878 ENSMUSG00000101395 Gm28151 Nemp2 Gtf3c3 1700066M21Rik 4930558J18Rik Aox3 Orc2 Gm15834 Ndufb3 Hycc2 Tmem237 ENSMUSG00000097573 Fam117b Abi2 ENSMUSG00000098850 Klf7 Lancl1 ENSMUSG00000099707 Rufy4 Efhd1 Dgkd 1700067G17Rik
Gm37297 Cops8 Lrrfip1 Ube2f Otos Ankmy1 Dusp28 Stk25 Gm53038 Macir Relch Pign Vps4b Gm27184 Gpr39 Gm25384 Gm29597 Srgap2 Pik3c2b Adipor1 Ptprc Cfh Rnf2 Rgl1 Ncf2
A830008E24Rik Ier5 Mrps14 Mir1927 Rabgap1l Prdx6 Fmo1 Mettl18 Firrm Ccdc181 ENSMUSG00000103383 Rcsd1 Ufc1 Arhgap30 Cd244a Ly9 Cfap45 Apcs Mndal Ifi203 Spmip3 Hnrnpu Tfb2m Cnst Sccpdh
Acbd3 Gm18036 Tmem63a Cnih3 Gm37986 Rpl21-ps1 Gm37800 Lyplal1 Prox1os Gm30932 Batf3 Nenf Ppp2r5a Plxna2 ENSMUSG00000103867 Zbtb2 Cnksr3 Katna1 Gm31904 Adgrg6 Hebp2 ENSMUSG00000110938 ENSMUSG00000110958 ENSMUSG00000037535 Zup1
Trappc3l ENSMUSG00000065870 Snord3a ENSMUSG00000094663 Mical1 Nus1 ENSMUSG00000112528 Gcc2 Septin10 Sowahc Slc29a3 Unc5b Gm36750 Gm48353 ENSMUSG00000088674 Gm16143 1110002J07Rik Gm26576 Bcr Mcm3ap Ybey Pofut2 Gm10941 Pttg1ip Aire
Pdxk Stk11 Pwwp3a Pcsk4 Reep6 Pias4 Fzr1 Gna11 Tle6 Zfp873 Gm47170 Mterf2 1810014B01Rik ENSMUSG00000054027 Igf1 Gnptab Cfap54 Mir1931 Elk3 Lta4h Hal Cep83 Cep83os Eea1 Atp2b1
Poc1b Rlig1 Lrriq1 Frs2 ENSMUSG00000112470 Llph Gm38141 Wif1 Gns Gm47726 Lrig3 Mir546 Hsd17b6 Snord59a Spryd4 ENSMUSG00000088393 Slc39a5 ENSMUSG00000094650 ENSMUSG00000097691 Or10p22 Patz1 Pes1 Tbc1d10a Ap1b1 Znrf3
Nudcd3 A730071L15Rik Ikzf1 ENSMUSG00000085652 Ddc Egfr Plek Cnrip1 Gm12016 Cep68 Sertad2 Lgalsl Gm12037 Gm12052 Rel Papolg ENSMUSG00000084769 Gm12094 Cpeb4 Nsg2 Stk10 Nudcd2 Hmmr Rnf145 Gm5431
Tgtp2 Xtbd1 9530068E07Rik Aff4 Csf2 Slc36a1os Galnt10 Zfp692 Zfp672 Or2t47 2810021J22Rik ENSMUSG00000072898 Zkscan17 4933439C10Rik Nt5m Rai1 Gid4 Atpaf2 Alkbh5 Mief2 Epn2 ENSMUSG00000085748 Zfp286 Myh2 Usp43
Rpl26 ENSMUSG00000088787 Vamp2 Rnf227 Kdm6b Sat2 Cd68 Chrnb1 Tmem102 Tmem256 Mir6924 Gm21988 Rnasek Cxcl16 Zmynd15 Mink1 Camta2 Pitpnm3 Ggt6 Ube2g1 Ctns Shpk Tsr1 Mir22 Tlcd2
Slc43a2 ENSMUSG00000109715 Blmh Gm10392 Phf12 Fam222b Unc119 ENSMUSG00000085941 Mir193a Crlf3 Rhot1 Nle1 Slfn9 Slfnlnc ENSMUSG00000083161 AA465934 Snord7 ENSMUSG00000085235 Hnf1b Gm11437 Appbp2 Appbp2os Ppm1d Gm15892 Gm11494
B230206L02Rik Epn3 Ppp1r9b Skap1 ENSMUSG00000075586 ENSMUSG00000081249 Gm11532 Mllt6 Cwc25 Ormdl3 Wipf2 Igfbp4 Gm52966 ENSMUSG00000086163 ENSMUSG00000087265 Odad4 Hrob Lyzl6 Nsf Gm11624 Efcab3 Tlk2 Ace Pecam1 Smurf2
